Organism: Homo sapiens
Source: Gene Ontology annotations
Aspect: molecular function
Evidence codes: IBA biological aspect of ancestor; IDA direct assay; IEA electronic annotation; ISS sequence or structural similarity

Genes annotated directly (2):
- RPE (ribulose-5-phosphate-3-epimerase): enables, IDA PMID:20923965; IEA; IBA
- RPEL1 (ribulose-5-phosphate-3-epimerase like 1): enables, IEA; ISS; IBA

GO term: D-ribulose-phosphate 3-epimerase activity
Catalysis of the reaction: D-ribulose 5-phosphate = D-xylulose 5-phosphate.
Identifier: GO:0004750
Parent terms: is a racemase and epimerase activity, acting on carbohydrates and derivatives
